GO term: adrenal chromaffin cell differentiation
Species: Gallus gallus
Database: Gene Ontology annotations
Description: The process in which a relatively unspecialized cell acquires specialized structural and/or functional features of an adrenal chromaffin cell. An adrenal chromaffin cell is a neuroendocrine cell that stores epinephrine secretory vesicles.
Identifier: GO:0061104
Parent terms: is a glandular epithelial cell differentiation; is a neuroendocrine cell differentiation; part of adrenal gland development
Aspect: biological process
Evidence codes: IEA electronic annotation

Genes annotated directly (1):
- A0A8V0YYW8: involved in, IEA
